PMC9999213-mmc1.xlsx-DEGs Vs 2D-DEA NB MSC CSc Vs NB 2D MSC
Homo sapiens, Enrichr library Rummagene transcription factors

Study: PMC9999213
Set type: gene sets mined from supplementary tables of open-access papers
Resource: https://rummagene.com/

Genes (533):
AARSD1, ABCD4, ACAT2, ACSS1, ACTG1, ADAM12, ADAMTS4, ADAMTS5, ADCK1, ADCY1, ADGRA2, ADGRB3, AFAP1, AFMID, AGA, AKAP4, ALDH18A1, ALKBH3, ANGPTL2, ANKRD13A, ANKRD44, ANKRD45, ANXA1, AP1S1, APAF1,
APOC1, APOH, ARHGAP19, ARHGAP21, ARHGAP32, ARHGAP40, ARRDC3, ASCL1, ASS1, ATAD2, ATF4, ATG5, ATP13A2, ATR, AZI2, BAG1, BARX1, BBS2, BCL11A, BCL2L2, BLM, BOP1, BRINP1, C7, CAD,
CALR, CAMK2N1, CAPN6, CASKIN2, CBLB, CBR3, CCDC142, CCDC15, CCDC150, CCDC59, CCDC88B, CCKAR, CCNT2, CDHR1, CDKN2AIP, CENPH, CEP112, CEP78, CERK, CES3, CFAP36, CFI, CGA, CHDH, CHGB,
CHST1, CKMT1A, CKMT1B, CLK1, CNN2, CNTF, CNTFR, COA7, COG2, COL14A1, COL3A1, COPA, COPB2, COPS3, CPD, CRABP1, CRABP2, CRBN, CREM, CSF1, CTCF, CTNNA1, CXCR4, CYBC1, CYP1B1,
CYP4V2, CYSLTR1, CYSLTR2, CYTH4, DBR1, DDX23, DENND1A, DENND6A, DHCR24, DHX32, DIPK1A, DIXDC1, DKK1, DKK2, DLG4, DLX5, DNAH2, DNAJC18, DNAJC28, DNAJC6, DNM1, DNM3, DPY19L3, DPYSL5, DSN1,
DSPP, DUSP10, E2F5, EBF3, EDIL3, EFCAB11, EFCAB12, EGR1, EIF2AK3, EIF4G2, ELAVL4, ELL2, ENC1, EPHB2, EPRS1, ERCC3, ERG28, ERP27, ESRRG, EXO1, EXOC1, FAABTP, FAM117B, FAM167A, FAM227A,
FANK1, FAR2, FBXO15, FBXO5, FCHSD2, FGD2, FGD3, FHL2, FKBP6, FLNB, FLRT3, FNIP2, FOXC2, FREM1, FRMD4A, FRRS1L, FRZB, FXN, GABBR1, GABPB1, GAD1, GADD45A, GAL, GAP43, GATA3,
GBP1, GBP2, GBP3, GCLM, GDPGP1, GEMIN7, GFRA1, GJA1, GLCCI1, GMNN, GNB4, GNS, GP1BB, GPC4, GPR180, GPR22, GPR37L1, GPRIN3, GPT2, GRAMD1B, GSAP, GSPT1, GTF2H3, H2AC4, H2AC8,
HAS2, HCN1, HGF, HIVEP1, HNRNPA0, HOMER1, HOOK2, HSPA5, HUNK, ID1, ID2, ID3, IER2, IFITM2, IFITM3, IGDCC3, IGFBP3, IGFBP5, IGSF10, IGSF8, IGSF9B, IKZF5, IL18BP, IL6ST, ING5,
INHBA, INSIG1, INSRR, IQGAP2, ITM2A, JUN, KAT7, KIF20A, KIF26B, KLF10, KLHDC2, KLHL15, KRTAP3-3, LAS1L, LAYN, LENG8, LMNB1, LMO4, LPAR6, LPGAT1, LRCH2, LRRC36, LRRC4C, LTO1, LZTR1,
MANF, MAP2, MAP3K10, MAP3K20, MAPDA, MARCHF11, MARCHF3, MARCHF5, MBIP, MCC, MCL1, MCM6, MCM7, METTL18, MFAP4, MIER1, MIS12, MIS18A, MIS18BP1, MIX23, MOCS2, MORC2, MRAS, MRPS27, MRPS31,
MS4A6A, MS4A6E, MSH3, MSMO1, MTF2, MTHFD2, MTUS1, MVB12A, MYD88, MYL2, MYLIP, MYO5A, N4BP1, NAT10, NBAS, NEDD4L, NELFCD, NEURL4, NFASC, NFIL3, NGLY1, NPY, NQO1, NR2F2, NRCAM,
NRG1, NRP1, NRP2, NT5C3A, NTN5, NTNG1, NUDT4, NUF2, NUP50, ODC1, OR10W1, OR5A1, ORC6, OSBPL3, P2RY4, PAK1, PAK3, PALMD, PARD3, PARN, PCDH17, PCDH18, PCGF6, PCMTD2, PDCD6IP,
PDE3A, PDE4B, PDGFRA, PDGFRB, PDK1, PDLIM5, PDP1, PDRG1, PDZD8, PFKFB4, PGM2, PHAX, PHLDA1, PLAA, PLBD2, PLEKHA2, PLEKHA8, PLEKHA8P1, PLEKHG3, PLPP3, PLPPR3, PLPPR4, PLSCR1, PLXNB3, PMP22,
POLA1, POLB, POLD3, PPA1, PPBP, PPP1R15A, PPP1R17, PRAP1, PRDM16, PRIMPOL, PROM1, PRPSAP1, PRR16, PRSS12, PSMA4, PSPH, PTGES3L-AARSD1, PTH, PTPA, PVALB, PXK, RAB26, RAET1E, RAET1G, RAET1L,
RARA, RARB, RBBP6, RBM39, RBPJ, RCOR3, RELN, RFTN2, RGS11, RHEBL1, RHOB, RHOBTB1, RHOT1, RHOU, RIMBP2, RIOK1, RMND5A, RNASE6, RNASEH2B, RNF24, RNMT, RNPC3, RPS6KA2, RSPH9, RSRP1,
RWDD2B, SAMD9L, SASS6, SCRN3, SDC2, SEC61A2, SELENBP1, SEMA3D, SEMA6C, SEMA6D, SEPTIN3, SERPINF1, SERPING1, SERTAD4, SHOX2, SIRT1, SIX1, SLC15A1, SLC16A4, SLC18A1, SLC25A33, SLC2A10, SLC39A11, SLC6A2, SLC7A11,
SMAP1, SMARCA5, SMG8, SMOC1, SNRK, SNTB1, SNUPN, SNX25, SNX4, SORL1, SOX30, SPARC, SPARCL1, SPATA45, SPDYE4, SPIN4, SPRED2, SPTLC2, SRSF5, SSRP1, ST6GAL2, STAT3, STRADB, STYXL1, SULT6B1,
SUPT3H, SYNGAP1, SYNGR4, SYT2, SYT4, SYT9, TADA2A, TAF7, TANC2, TARS3, TAS2R19, TAS2R20, TAS2R30, TAS2R31, TAS2R33, TAS2R36, TAS2R43, TAS2R45, TAS2R46, TAS2R50, TASOR, TBL1X, TBL1Y, TBX3, TEC,
TERF1, TERF2, TFAP2B, TFCP2, TFPI2, THSD7A, TIMP3, TM4SF1, TM6SF1, TMEM204, TMEM218, TMEM254, TMEM270, TMEM38A, TNFRSF21, TNNT1, TNS3, TOE1, TPD52L2, TPM1, TRAF4, TRIM23, TTI1, TXK, TXNDC11,
TXNIP, TXNRD1, UNG, UPF3B, URI1, VCPKMT, VEGFD, VEPH1, VIP, WDHD1, WDR41, WDR48, WNK3, XBP1, XPO5, XYLT1, YARS1, ZBTB16, ZBTB38, ZC3H12C, ZFAND1, ZFC3H1, ZIK1, ZNF219, ZNF32,
ZNF326, ZNF385B, ZNF423, ZNF507, ZNF518A, ZNF526, ZNF878, ZYG11B
